decreased pancreatic delta cell number
Mus musculus, Mouse Genome Informatics, Mammalian Phenotype annotations of single-gene genotypes

reduced number of the cells found in the pancreas that secrete somatostatin

Identifier: MP:0009181
Synonyms: decreased D cell number; decreased pancreatic D cell number; decreased somatostatin-secreting cell number; reduced D cell number; reduced pancreatic D cell number; reduced somatostatin-secreting cell number
Parent terms: is a abnormal pancreatic delta cell number
Child terms with annotated genes: absent pancreatic delta cells (1)

Genes whose perturbation gives this phenotype (7):
- Glis3 (GLIS family zinc finger 3): Glis3<tm1Hiha>/Glis3<tm1Hiha> PMID:19481545; Glis3<tm1.2Chan>/Glis3<tm1.2Chan> PMID:21786021
- Insm1 (insulinoma-associated 1): Insm1<tm1Cbm>/Insm1<tm1Cbm> PMID:16951258
- Mnx1 (motor neuron and pancreas homeobox 1): Mnx1<tm1Tmj>/Mnx1<tm1Tmj> PMID:10471501
- Neurod1 (neurogenic differentiation 1): Neurod1<tm1Mjts>/Neurod1<tm1Mjts> PMID:9308961
- Onecut1 (one cut domain, family member 1): Onecut1<tm1Flem>/Onecut1<tm1Flem> PMID:10825208
- Sox9 (SRY (sex determining region Y)-box 9): Sox9<tm1.1Gsr>/Sox9<+> PMID:18723011
- Zfp800 (zinc finger protein 800): Zfp800<em1Mgn>/Zfp800<em1Mgn> PMID:33653874

Further genes annotated to more specific terms (1):
Pax4
